# Abnormal Interparietal Bone Morphology MP:0000077

Organism: Mus musculus
Source: Enrichr library MGI Mammalian Phenotype Level 4 2024
Set type: genes associated with a phenotype
Resource: http://www.informatics.jax.org/

Genes (17):
- Alkbh1 (alkB homolog 1, histone H2A dioxygenase)
- Dlx5 (distal-less homeobox 5)
- Dlx6 (distal-less homeobox 6)
- Hoxa1 (homeobox A1)
- Lmx1a (LIM homeobox transcription factor 1 alpha)
- Lmx1b (LIM homeobox transcription factor 1 beta)
- Mbtd1 (mbt domain containing 1)
- Mmp14 (matrix metallopeptidase 14 (membrane-inserted))
- Mn1 (Mn1 proto-oncogene, transcriptional regulator)
- Nog (noggin)
- Pex2 (peroxisomal biogenesis factor 2)
- Pgap1 (post-GPI attachment to proteins 1)
- Pign (phosphatidylinositol glycan anchor biosynthesis, class N)
- Ptch1 (patched 1)
- Runx2 (runt related transcription factor 2)
- Sp3 (trans-acting transcription factor 3)
- Sp8 (trans-acting transcription factor 8)
